Gene list: ALG10
Species: Homo sapiens
Database: Enrichr library BioPlex 2017
Set type: proteins that physically interact with the named protein or belong to its complex
Resource: http://bioplex.hms.harvard.edu/

Genes (14):
ATP2B2, B3GNT1, DPEP1, FPR2, HTR2C, LPAR1, PTH1R, SLC22A9, SLC39A4, SPPL2B, UPK1A, VIPR2, VSIG1, YIPF3
